Organism: Homo sapiens
Source: Enrichr library PFOCR Pathways 2023
Set type: genes read from a pathway figure of a published paper
Resource: https://pfocr.wikipathways.org/

Genes (15):
APC, CD44, EGFR, GAB2, HBEGF, MAK, MET, MTOR, MYC, NOTCH1, PTEN, SMAD2, SMAD3, SRC, STAT6

Set: PMC7488362 F2
Study: PMC7488362
